negative regulation of epidermal cell differentiation
Canis lupus familiaris, Gene Ontology annotations

Any process that stops, prevents, or reduces the frequency, rate or extent of epidermal cell differentiation.

Identifier: GO:0045605
Synonyms: down regulation of epidermal cell differentiation; down-regulation of epidermal cell differentiation; downregulation of epidermal cell differentiation
Parent terms: is a negative regulation of epithelial cell differentiation; is a regulation of epidermal cell differentiation; is a negative regulation of epidermis development
Regulates: negatively regulates epidermal cell differentiation
Child terms with annotated genes: negative regulation of keratinocyte differentiation (3)
Aspect: biological process
Evidence codes: IEA electronic annotation

Genes annotated directly (1):
- GDF3 (growth differentiation factor 3): involved in, IEA

Further genes annotated to more specific terms (3):
SHOC2 SRSF6 EXTL3
